# congenital disorder of glycosylation type IIl

Organism: Rattus norvegicus
Source: Rat Genome Database disease ontology annotations
Evidence codes: ISO sequence orthology

A congenital disorder of glycosylation type II that has material basis in an autosomal recessive mutation of the COG6 gene on chromosome 13q14.11.

Genes annotated directly (1):
- Cog6 (component of oligomeric golgi complex 6): ISO from OMIM; ISO from ClinVar PMID:24033266

Identifier: DOID:0070264
Synonyms: CDG2L; CDG IIl; CDGIIl; CDG syndrome type IIL; COG6-CGD; COG6-CONGENITAL DISORDER OF GLYCOSYLATION
Parent terms: is a congenital disorder of glycosylation type II; is a autosomal recessive disease
